Organism: Homo sapiens
Source: ChEA3 tissue library, breast
Content: genes co-expressed with the factor in samples of this tissue

Co-expressed genes (300):
CWC15, RP11-290O12.1, HMGB1P21, PIN4, ANKRD20A1, XAGE1B, LRRC69, WBP4, RP11-484L7.1, POLR3GL, METAP2, TCEAL9, CNNM2, FAM133DP, HMGB1P3, AC133965.1, ING2, ANKRD20A4P, RP11-631M6.2, IL1RAPL1, LYAR, RPSAP52, RP11-354K4.1, TTC1, FRG1,
LCMT2, SLITRK5, GOLGA6L10, CTC-554D6.1, RPL37A, NEUROD1, REXO2, XAGE1A, TTF1, RHOQP1, RP11-324H7.1, PALS2, CWF19L2, CATSPERH, SNRNP27, RP1-272E8.1, VDAC1P8, PLEKHA3, NKAPD1, NABP1, PAQR7, RIOK1, MRPS31, MAFF, RTF1,
RP11-1060J15.5, TTL, SYF2, PAFAH1B2, RP4-814D15.2, CCDC34, RPS26, PWP1, LARP6, NCALD, ATAD3C, RPSAP48, TBC1D3I, SREK1IP1, MC5R, RP11-345K20.2, CLDN22, BTN3A2, RPS6KA6, LDHC, GGNBP2, PTGDR2, CTC-563A5.4, CTD-3199J23.6, EIF5B,
RP11-38O23.4, HABP4, ATP6V1E2, RP11-560B16.5, GPANK1, AP4M1, C19orf18, GLTP, RP11-673C5.1, RP3-511B24.5, BMP4, TULP3, PLD4, NUCLEOLINP1, CADM1, DUXA, CHRNE, POU2F2, MYO10, PHACTR1, DND1, PAEP, MOSMO, BEX5, MAP7D3,
EIF2S2, RP11-454F8.2, RPS15AP10, CSF2, CIRSR, DYNC2I1, FAM133A, EME1, HMGN1P8, DARS1, SLC4A1, MESD, NOL7, UQCC5, TIMM8B, NDUFAF2, CEP164, RP11-8L18.2, BLACE, TAOK3, SUFU, RP11-134F2.8, GTF2F2, PUS3, CFAP96,
BRD7, RP11-810D13.1, HRH1, TOMM7, USP48, RPL31, FIP1L1, POFUT4, SOX11, EIF2AK4, DYNC1I2, FRG1BP, TVP23A, CORT, RPL34, NAA35, CCDC25, ARHGEF10, MEA1, RDH11, NEDD4L, DLEC1, PSMG4, KCNJ15, HACD1,
GNRH1, URAHP, ZCCHC17, MMP24, AC027612.6, RAB13, KHDRBS3, HEPACAM, ZSWIM7, NBPF20, RP11-179A10.2, PLP2, MRPL14, SNX21, HMGN1P16, CDH4, PRELID2, CENPS, RP11-462B18.1, MT-ATP6, KCNJ3, DDX46, RPL31P11, SLU7, CHRNB1,
TM4SF20, SLITRK2, AC009502.1, C3orf62, HMGB1P35, NECTIN3, TRIM13, KRTAP4-16, KRABD1, CFAP107, B3GNTL1P1, HSP90AB6P, GNAI2, CCDC180, HMGN1P3, NMT2, TNFSF13B, NMT1, RPLP1, DDX10, DSN1, RAB27A, TRIOBP, TRIT1, HBEGF,
NUDCD2, ZFP82, IL19, UQCR11, TMEM92, TOPORS, UPF3B, MCMDC2, EVI5, CLSPN, POLR1F, MALSU1, SMAGP, EPHB2, GALT, UPF2, RAD54L2, NBPF9, TMEM171, MIA2, AC098614.2, CKAP2L, ZBED3, BATF3, ADSL,
CARD6, SETP2, INTS13, DCAF8L2, PDCD7, FAM171A1, RGS16, MPHOSPH10, SLITRK4, MRPL17, EIF3J, MT-ND3, DDX27, CDCP1, CCDC15, DZIP1L, PGBD1, FEZ2, DPP6, OR7E13P, GSTT2, CACNA2D4, GAD2, AK1, CPNE8,
GDPGP1, TAF10, LSMEM2, GTSE1, RBM25, CHMP3, TBCA, PPIG, TMEM258, SNW1, C6orf58, GPATCH1, CWC22, UPF3A, FAM133CP, IFTAP, RP11-358L22.2, SNRPB2, ZEB1, ESF1, ZFP91-CNTF, ZNF302, RP13-228J13.5, CHCHD1, PGM2L1,
DEK, UPF3AP3, SLC4A1AP, PDK1, AGBL3, KNOP1P1, BRD9, PAQR8, GMFB, CCDC43, RRAGC, HTRA2, HSPBAP1, LARP1BP1, RTRAF, ZCCHC9, EFNA5, XXYLT1, AC008264.4, TMEM223, SAR1A, MRPS17, RP11-582E3.5, SNRNP35, MEIS2

Transcription factor: ZNF502 (zinc finger protein 502)
